Therapeutic Target Database, clinical trial target

Drugs by highest clinical status
Phase 2: AdPEDR (inhibitor)
Phase 1: PEDF gene therapy (inhibitor)

Function: Neurotrophic protein; induces extensive neuronal differentiation in retinoblastoma cells. Potent inhibitor of angiogenesis. As it does not undergo the S (stressed) to R (relaxed) conformationaltransition characteristic of active serpins, it exhibits no serine protease inhibitory activity.
Class: Serpin protein
Synonyms: Serpin-F1; SERPINF1; PEDF; EPC-1
Gene: SERPINF1
Target: Pigment epithelium-derived factor (SERPINF1)
